regulation of bicellular tight junction assembly
Homo sapiens, Gene Ontology annotations

Any process that modulates the frequency, rate or extent of tight junction assembly.

Identifier: GO:2000810
Synonyms: regulation of tight junction formation
Parent terms: is a regulation of cell junction assembly
Regulates: regulates bicellular tight junction assembly
Child terms with annotated genes: negative regulation of bicellular tight junction assembly (6); positive regulation of bicellular tight junction assembly (10)
Aspect: biological process
Evidence codes: IDA direct assay; IEA electronic annotation; IMP mutant phenotype

Genes annotated directly (7):
- PRKCH (protein kinase C eta): involved in, IMP PMID:19114660
- MYO1C (myosin IC): involved in, IMP PMID:21402783
- SNAI2 (snail family transcriptional repressor 2): involved in, IMP PMID:15314165; IEA
- SNAI1 (snail family transcriptional repressor 1): involved in, IMP PMID:15314165; IEA
- F11R (F11 receptor): involved in, IMP (occurs in microvascular endothelial cell) PMID:25753039
- PRKACA (protein kinase cAMP-activated catalytic subunit alpha): involved in, IDA PMID:15905176
- TJP1 (tight junction protein 1): involved in, IMP (occurs in microvascular endothelial cell) PMID:25753039

Further genes annotated to more specific terms (16):
- ACVRL1 (activin A receptor like type 1)
- CLDN1 (claudin 1)
- CLDN5 (claudin 5)
- DSG3 (desmoglein 3)
- EPHA2 (EPH receptor A2)
- GDF2 (growth differentiation factor 2)
- IKBKB (inhibitor of nuclear factor kappa B kinase subunit beta)
- IL17A (interleukin 17A)
- MIR105-1 (microRNA 105-1)
- MIR142 (microRNA 142)
- NPHP1 (nephrocystin 1)
- NPHP4 (nephrocystin 4)
- RAC1 (Rac family small GTPase 1)
- ROCK1 (Rho associated coiled-coil containing protein kinase 1)
- ROCK2 (Rho associated coiled-coil containing protein kinase 2)
- TNF (tumor necrosis factor)
